Organism: Homo sapiens
Source: Enrichr library Rummagene kinases
Set type: gene sets mined from supplementary tables of open-access papers
Resource: https://rummagene.com/

Genes (721):
SSTR1, KRTCAP2, SOX5, ADGRG6, TNFAIP8, GPRIN1, RTF1, PTCD1, SLC7A8, NAXD, VAV2, PYCR1, GPRC5A, AADAC, DHCR7, CD274, NMNAT2, HNRNPAB, ELN, CCL8, NUP205, COL5A3, SLC8A1, MTHFR, MACROD1,
CNN2, SH2D2A, COL4A2, ATP5ME, ZPLD1, QPRT, CEP250, MIF, CDH11, SSR3, CFAP184, TUBG2, HSD17B12, CDC25A, NFATC2, ME1, TCAF2C, APTX, BIRC5, RCAN1, TULP4, HMGA2, ADAP1, BET1L, PDP2,
PIK3IP1, TNXB, TP53INP1, FSTL3, NCAPG, CDC73, KIF4B, MMAB, PAQR4, PBK, VPS33B, PCYT2, HAS2, PRKAR2A, PLOD2, VEGFC, SNX9, RPL11, JTB, ZNF672, CXCL3, TIMP1, ATP6V0E2, IL15RA, SULF1,
HABP4, MMP14, AMPD2, ARMCX2, ZCCHC8, TUBB, ADAMTS1, H3-3A, ATPAF2, MASP1, SYNPO, CDKN2C, FABP3, ELOVL6, EMILIN2, ANGPTL4, CEMIP, RUVBL2, GPHN, P2RX4, S100A6, SOD2, DACT1, CDKN2B, SLC35B3,
LXN, FADS1, NRCAM, RHCG, SPDL1, DUSP5, KCNJ8, ACOT1, SLC7A2, CSF2RB, KIAA0319L, RANBP2, ARMC9, NF1, CA11, SNED1, FAM162A, MRPL35, FDFT1, TK1, ADCY1, ATXN3, CCN4, CAVIN1, IFITM3,
MYBL2, CCN2, TMEM97, TNNT1, RAB4A, SYF2, UST, SRR, CDCA2, RRAGB, CCL13, LYNX1, TP53INP2, SVEP1, PDE7B, CLK4, PGD, CDH13, SLC22A17, THY1, FECH, CXCL2, OST4, COX8A, RPL23,
HSPE1, SQLE, DMXL2, SLC16A3, SEC61G, FIG4, PLOD1, IGFBP7, PENK, PLD2, RNF122, WNK4, MAGED2, CKMT2, PAPSS2, TGFB1I1, KIF4A, LDHA, RNF128, PGAM1, ZNF202, MTERF4, RPS8, RPL32, AKAP12,
AMDHD2, LAMC2, BMP1, ACY1, RNF152, IL17RA, FBXO5, TOMM34, TANGO6, UPF1, PHF7, GYS1, STRIP2, COX7A1, GPSM2, GINS2, IFITM2, SNX30, COMMD2, TMEM167B, MYLK, FKBP11, CA9, VARS1, BUB1,
PPP1R7, TPM1, PTGES3L-AARSD1, LIMK1, TNFRSF14, ORC1, MRPS34, RBM14, NCAPH, PRELID2, TIMP3, PAICS, ID1, SLC2A14, UBE2C, VSIR, UHRF1, ICAM5, MCM6, RRM2, LRRC8D, SLC16A1, NCKAP5, CNIH3, MAPKAP1,
KIF11, P4HB, NEU1, SIAH2, SEC23A, DNAJB4, SHCBP1, HSPA2, RAB30, SOCS3, BMP6, OSTC, AURKB, ALG13, APOL4, PIH1D1, ACSL5, PIK3R3, EFEMP1, CDC27, EEF1A2, CHSY1, CDH5, PLK1, TOP2A,
GPT2, CLCN7, SLC17A9, LONRF2, BCKDK, TUBA1B, NCEH1, IRF1, SMC5, CCNY, RACGAP1, BUB1B, TMEM63B, CEP68, CCND3, MFRP, TRAPPC1, TUBB6, FGF13, FADS2, POSTN, SLFN11, COL5A1, NTM, RPS29,
CDCA8, CFAP251, EEIG1, AARSD1, COL3A1, IFI27, SCD, EDEM1, RENBP, CD109, CDA, IKBIP, POLR3C, DNAJC1, CCNA2, ULBP2, LYNX1-SLURP2, ATAD2B, TNIK, NEGR1, FBN1, NFKBIZ, PFKFB3, WEE1, REXO2,
PDCD1LG2, LIMA1, ATF6B, ARSJ, HMGCR, AXL, CYB561A3, TRIB1, BEST1, P4HA2, TBL2, CCDC124, WBP2, NDRG4, APOL1, MBNL2, FERMT2, PRXL2A, DDAH1, USP41P, FN1, MTSS1, KRT7, EPB41, B4GALT7,
CPT1A, LCOR, TMEM214, NPC1, TNC, DPH6, CTSK, TAGLN, PHC1, CTNNAL1, POLH, RASIP1, FAM120C, PFKFB2, TOGARAM1, PLAGL1, AGPAT3, ADAM19, YIF1B, CASP6, NPTXR, ECT2, SYT14, FSCN1, ERRFI1,
TFPI2, RAB31, RBM14-RBM4, OMA1, YIF1A, PCSK9, CUBN, TMEM39A, SARM1, SLC2A1, PGAM4, MT1X, CYBA, FNDC3A, IFI27L2, BGN, MCM10, TIPE3, EFNA5, ABLIM3, ZNF185, SOST, RBM26, GFUS, PCDH10,
KLHL24, MRPL17, ARL4C, RCHY1, NCOA6, MT2A, TUBGCP2, TPI1, SLC41A2, SNN, RPS16, ITPK1, CDCA4, TADA2A, SC5D, S100A10, SPRY1, TRNAU1AP, STARD13, AMBRA1, FDPS, PEX1, WDR54, SH3PXD2B, ARAP3,
ULBP1, NATD1, TCF19, TCAF2, HOMER1, VEPH1, COL5A2, AKAP6, PCOLCE, LARGE1, RASSF1, COL6A2, CYP51A1, INSYN2B, BDH1, LSM11, SNU13, PGK1, RPS18, DIRAS2, SERPINE1, TUBA1C, WDR44, CNOT8, ST7,
HPS4, CARD11, IGFBP3, VPS13A, CCDC80, LGALS1, NFKBIA, P4HA1, RASL10B, SH2D4A, DLC1, CDC37, SERPINA3, ODF2, FBXL2, TMEM216, SNX8, H3-5, RPS17, RPL30, LNPK, MMP15, TNXA, TANC2, POLD1,
YIPF2, MYADM, LRP4, MDFI, FKBP14, ENO1, CCDC77, SRM, NEK7, VGLL3, TDG, CCDC9, SLC2A3, HHIP, FBLN2, CYP4V2, SMURF2, PDLIM2, METTL26, APLN, LOXL3, MMP23B, ILK, COG1, FOXD1,
LOX, HTRA3, VTI1A, CLPB, PPAN, CDC42EP5, PPP1R13L, PPP2R5B, DAW1, EFHC1, GPNMB, TPX2, C1QTNF5, CASP8AP2, PPAN-P2RY11, NR2F6, KCND2, DENND4A, HILPDA, FAM149B1, NSMAF, CXCL1, SERPINH1, CD200, COL6A1,
SLC68A1, OSBPL2, STIM1, ERGIC1, MFAP5, SLC38A5, HSPG2, B4GALT4, ADAMTS6, VEGFA, SMPD4, ARF4, FBXO27, SREBF2, DROSHA, RASSF7, AOPEP, PIK3C3, PIGU, FASN, FXYD5, MSMO1, PLK4, ATRX, PLEKHG1,
CRABP2, TMEM121, GCNT1, ISLR, SLC37A1, SLFN13, NUSAP1, GPX7, GRAMD1B, ACAT2, RPL31, ITGB3, MBTD1, ANKRD1, NHSL2, DYRK4, DIAPH3, GSPT2, TEK, ARRB1, KANSL1L, FBXO42, LDOC1, TRPV2, PHETA2,
KIAA0319, TCF7, CAV1, RCN3, PFKP, SECTM1, INSIG1, RPS4X, SVIL, ZFP30, LYRM2, R3HCC1L, TSPAN13, PTPRF, IL4I1, FTSJ1, AMOTL2, VKORC1, CHURC1, PLPP2, PI16, TSPO, ZNF267, TUFT1, RARRES2,
IL11, UCKL1, RPLP2, COQ8A, UAP1, SEC24D, TSPAN8, YEATS2, CIP2A, TBC1D8B, FOXRED2, SEC61B, MVD, ZFPM2, PIGO, SPARC, RAB4B, DGKI, UQCC5, CSRP1, TUBB2A, SULT1E1, LMAN1, ASPM, TAC1,
KCTD11, MELK, CYB561, IFI27L1, POGLUT2, MFSD11, THBS1, APOL2, GLDN, RPS12, ALDOA, DSP, ULBP3, LOXL2, LZTS3, ANLN, TET2, MYCT1, ITGBL1, EFEMP2, PTK2B, CDKN2A, RBX1, COXFA4L2, CSMD2,
FAT3, KRT10, CKAP2L, USP18, SEC13, PARP2, ZDHHC14, SPRING1, EED, TUBB4B, TMEM258, RPS11, POLA2, FSTL1, FAM187A, CDH2, ANXA5, RASSF2, ZNF346, RAB27B, CCL11, BNIP3, PDE3A, FMOD, PLP2,
PIR, DHCR24, COL4A1, RPL29, SULT1B1, PTGS1, FKBP10, POFUT2, ISG20, GAPDH, UTRN, PAFAH1B3, FHL2, DNMBP, LPIN1, RRAS2, SORT1, PODXL, CMIP, CALU, ALDH18A1, RGMB, TERF1, EDN1, NBEAL2,
RAPGEF1, FJX1, ADCY7, PYGL, RPL39, LSS, RPL18A, MTMR4, ACSS2, SELENOW, PLXNA3, RAD51AP1, CRHBP, RBM39, ACOT2, HMGCS1, GALNT15, ASS1, SACK1D, ZNF516, BDNF, CPAP, STX17, EBF3, CALM2,
CRIP2, TDRKH, SSR4, SQSTM1, KIF14, UGP2, SNAPC1, RPS13, CTSS, MB21D2, ZNF235, SLC40A1, SDR39U1, DNAI4, SERPINE2, APOL3, SLC2A6, KDELR3, TMEM45A, RPS27, MLPH

Set: PMC9640600-42003 2022 4169 MOESM7 ESM.xlsx-SMC- BMPR2 Knockdown In Normox-SYMBOL BMPR2
Study: PMC9640600
